Compound: amiodarone
Species: Rattus norvegicus
Database: DrugCentral

Targets (4):
- Scn5a (sodium voltage-gated channel alpha subunit 5): blocker; pIC50 5.7; ion channel
- Htr1b (5-hydroxytryptamine receptor 1B): pKi 4.407; gpcr
- Ar (androgen receptor): pKi 4.55; transcription factor
- Pgrmc1 (progesterone receptor membrane component 1): pIC50 6.932; membrane receptor
